# protein insertion into mitochondrial inner membrane

Organism: Xenopus laevis
Source: Gene Ontology annotations
Aspect: biological process
Evidence codes: IEA electronic annotation; ISS sequence or structural similarity

The processes mediating the insertion of proteins into the mitochondrial inner membrane. Mitochondrial inner membrane proteins can get inserted from the cytosol, by crossing the outer membrane and being guided by an inner membrane translocase complex into their final destination in the inner membrane. Some proteins present in the intermembrane space can get inserted into the inner mitochondrial membrane. Finally, some proteins are inserted into the inner membrane from the matrix side of the membrane.

Genes annotated directly (5):
- agk.S (acylglycerol kinase S homeolog): acts upstream of or within, ISS
- timm10.L (translocase of inner mitochondrial membrane 10 homolog L homeolog): acts upstream of or within, IEA
- timm10.S (translocase of inner mitochondrial membrane 10 homolog S homeolog): acts upstream of or within, IEA
- timm22.S (translocase of inner mitochondrial membrane 22 homolog S homeolog): acts upstream of or within, IEA; ISS
- timm9.L (translocase of inner mitochondrial membrane 9 homolog L homeolog): acts upstream of or within, IEA

Identifier: GO:0045039
Synonyms: mitochondrial inner membrane protein import; protein import into mitochondrial inner membrane; protein transport into mitochondrial inner membrane
Parent terms: is a inner mitochondrial membrane organization; is a mitochondrial protein import pathway
